Organism: Homo sapiens
Source: HGNC gene groups

Members (9):
SLC12A1, SLC12A2, SLC12A3, SLC12A4, SLC12A5, SLC12A6, SLC12A7, SLC12A8, SLC12A9

Gene group: Solute carrier family 12 (SLC12)
References: PMID:23506871.
Identifier: HGNC group 2152
Parent terms: subgroup of Solute carrier families (SLC)
